GO term: nucleoside metabolic process
Species: Caenorhabditis elegans
Database: Gene Ontology annotations
Description: The chemical reactions and pathways involving a nucleoside, a nucleobase linked to either beta-D-ribofuranose (a ribonucleoside) or 2-deoxy-beta-D-ribofuranose, (a deoxyribonucleoside), e.g. adenosine, guanosine, inosine, cytidine, uridine and deoxyadenosine, deoxyguanosine, deoxycytidine and thymidine (= deoxythymidine).
Identifier: GO:0009116
Synonyms: nucleoside metabolism
Parent terms: is a nucleobase-containing small molecule metabolic process; is a carbohydrate derivative metabolic process
Child terms with annotated genes: pyrimidine nucleoside metabolic process (3); ribonucleoside metabolic process (18); 2'-deoxyribonucleoside metabolic process (5); nucleoside biosynthetic process (7); nucleoside catabolic process (10); purine nucleoside metabolic process (19)
Aspect: biological process
Evidence codes: IEA electronic annotation

Genes annotated directly: involved in, IEA (4):
B0228.7 H14E04.2 pnp-1 upp-1

Further genes annotated to more specific terms (20):
- adah-1 (adenosine deaminase)
- adal-1 (Adenosine deaminase-like protein)
- adk-1 (Adenosine kinase)
- ahcy-1 (Adenosylhomocysteinase)
- B0035.3 (Macro domain-containing protein)
- C01G10.9 (Methylthioribose-1-phosphate isomerase)
- cdd-1 (Cytidine deaminase)
- cdd-2 (Cytidine deaminase)
- F09E5.3 (Putative deoxyribose-phosphate aldolase)
- F42F12.4 (Acireductone dioxygenase)
- F58H1.3 (Enolase-phosphatase E1)
- gda-1 (CMP/dCMP-type deaminase domain-containing protein)
- gda-2 (CMP/dCMP-type deaminase domain-containing protein)
- hprt-1 (Hypoxanthine phosphoribosyltransferase)
- K07E1.1 (putative inactive acireductone dioxygenase 2)
- nhr-114 (Nuclear hormone receptor 114)
- pgm-2 (PGM_PMM_I domain-containing protein;Phosphoglucomutase-2)
- T01D1.4 (1,2-dihydroxy-3-keto-5-methylthiopentene dioxygenase homolog;putative inactive acireductone dioxygenase 1)
- Y43F8C.13 (Nucleoside hydrolase)
- ZC373.5 (putative methylthioribulose-1-phosphate dehydratase)
